Organism: Drosophila melanogaster
Source: Gene Ontology annotations
Aspect: biological process
Evidence codes: IDA direct assay

Genes annotated directly (1):
- Prestin (prestin): involved in, IDA PMID:22321763

GO term: formate transport
The directed movement of formate into, out of or within a cell, or between cells, by means of some agent such as a transporter or pore.
Identifier: GO:0015724
Parent terms: is a monocarboxylic acid transport
